Gene set: ATP8B2
Species: Homo sapiens
Database: Enrichr library BioPlex 2017
Set type: proteins that physically interact with the named protein or belong to its complex
Resource: http://bioplex.hms.harvard.edu/

Genes (12):
B3GNT1, CD79B, CHCHD10, CLEC2D, HTR3A, KITLG, MCOLN3, SLC39A4, SLC6A15, SPINT2, TMED2, YIPF3
